Organism: Schizosaccharomyces pombe
Source: Gene Ontology annotations
Aspect: biological process
Evidence codes: IGI genetic interaction; IMP mutant phenotype

Genes annotated directly (2):
- ctf18 (Ctf18 RFC-like complex subunit Ctf18): involved in, IGI with swi1 PMID:18045993; IGI with swi3 PMID:18045993; IMP PMID:18045993
- chl1 (ATP-dependent DNA helicase Chl1): involved in, IGI with swi1 PMID:18045993

Further genes annotated to more specific terms (45):
cdc20, cdc6, ctp1, dna2, eme1, exo1, fbh1, fft3, fml1, lsd1, mhf1, mhf2, mms1, mrc1, mus7, mus81, npp106, nup132, pcf1, pcf2, pcf3, pfh1, pku70, pli1, pmt3,
rad50, rad51, rad52, rad60, rad8, reb1, rfp1, rfp2, rnh1, rnh201, rpn10, rqh1, sap1, slx1, slx4, slx8, srs2, swi1, swi3, ubp15

GO term: DNA-templated DNA replication maintenance of fidelity
A DNA metabolic process that prevents or corrects errors to ensure that DNA is replicated accurately. Errors can be corrected either by intrinsic DNA polymerase proofreading activity or via mismatch repair.
Identifier: GO:0045005
Synonyms: DNA-dependent DNA replication maintenance of fidelity; maintenance of fidelity involved in DNA-dependent DNA replication
Parent terms: is a DNA metabolic process; part of DNA-templated DNA replication
Child terms with annotated genes: replication fork processing (36); replication fork arrest (6); DNA replication proofreading (2); mismatch repair involved in maintenance of fidelity involved in DNA-dependent DNA replication (1); cell cycle DNA replication maintenance of fidelity (17)
